Tetrodotoxin
Homo sapiens, Harmonizome dataset CTD Gene-Chemical Interactions

A quinazoline alkaloid that is a marine toxin isolated from fish such as puffer fish. It has been shown to exhibit potential neutotoxicity due to its ability to block voltage-gated sodium channels. (Chemical Entities of Biological Interest Ontology, CHEBI_9506)

Link: http://ctdbase.org/detail.go?type=chem&acc=D013779
Set type: chemical
Association: gene-chemical associations by manual literature curation
Measurement: association by literature curation

Genes (21):
CRH FOS SCN2A CAMK4 SCN1B CYBB SCN2B SCT CHRNA7 SLC9A1 SCN8A TNF SCN5A GRIA1 SCN9A JUN KISS1R AHR KISS1 GRIA2 CREB1
